Myofibroblasts, Intestine
Homo sapiens, singleCellBase

Subtypes: Myofibroblast G2M phase; Myofibroblast S-phase; Myofibroblast progenitors; Mesothelium IL18+; Mesothelium SOX6+
Papers: Spatiotemporal analysis of Human intestinal development at single-cell resolution
Tissue: Intestine

Markers, PMID 33406409 (7):
TOP2A, VIM, TAGLN, CENPF, MKI67, RSPO2, FOXF1

Markers, PMID 33406409 (7):
- FOXF1 (forkhead box F1)
- GINS2 (GINS complex subunit 2)
- PCLAF (PCNA clamp associated factor)
- RSPO2 (R-spondin 2)
- TAGLN (transgelin)
- TYMS (thymidylate synthetase)
- VIM (vimentin)

Markers, PMID 33406409 (10):
- MFAP4 (microfibril associated protein 4)
- NKX2-3 (NK2 homeobox 3)
- TAGLN (transgelin)
- ADAMDEC1 (ADAM like decysin 1)
- ADAM28 (ADAM metallopeptidase domain 28)
- THY1 (Thy-1 cell surface antigen)
- VIM (vimentin)
- ACTG2 (actin gamma 2, smooth muscle)
- RSPO2 (R-spondin 2)
- FOXF1 (forkhead box F1)

Markers, PMID 33406409 (10):
- GREM2 (gremlin 2, DAN family BMP antagonist)
- TAGLN (transgelin)
- FOXF1 (forkhead box F1)
- ACTA2 (actin alpha 2, smooth muscle)
- NKX2-3 (NK2 homeobox 3)
- MYH11 (myosin heavy chain 11)
- VIM (vimentin)
- THY1 (Thy-1 cell surface antigen)
- RSPO2 (R-spondin 2)
- ACTG2 (actin gamma 2, smooth muscle)

Markers, PMID 33406409 (10):
FOXF1, GATA6, IL18, MSLN, RSPO1, RSPO2, TAGLN, VIM, WNT10A, WT1

Markers, PMID 33406409 (10):
- FOXF1 (forkhead box F1)
- HPGD (15-hydroxyprostaglandin dehydrogenase)
- MSLN (mesothelin)
- RSPO1 (R-spondin 1)
- RSPO2 (R-spondin 2)
- SOX6 (SRY-box transcription factor 6)
- STX2 (syntaxin 2)
- TAGLN (transgelin)
- VIM (vimentin)
- WT1 (WT1 transcription factor)
